Disease: spermatogenic failure 45
Species: Rattus norvegicus
Database: Alliance of Genome Resources disease annotations
Description: A spermatogenic failure characterized by male infertility due to severe teratozoospermia with multiple morphologic abnormalities of the flagella and disruption of the axonemal complex and mitochondrial sheath that has material basis in homozygous or compound heterozygous mutation in the DNAH2 gene on chromosome 17p13.1.
Identifier: DOID:0112163
Synonyms: DNAH2-RELATED CONDITION; SPGF45
Parent terms: is a autosomal recessive disease; is a spermatogenic failure
Evidence codes: IEA electronic annotation

Associated genes (1):
- Dnah2 (dynein, axonemal, heavy chain 2): implicated via orthology, IEA based on DNAH2 (Hsa)
